# PMC5354678-oncotarget-08-10531-s007.xlsx-Chea Up PIK3Ca Altered T Test s-Unnamed 12

Organism: Homo sapiens
Source: Enrichr library Rummagene signatures
Set type: gene sets mined from supplementary tables of open-access papers
Resource: https://rummagene.com/

Labelled up (16):
NOS2, EBF4, DHRS4, ZNF740, FBXO31, REL, TMED1, KRT2, TGM1, FBXL16, IK, LRRC4C, PSTK, DHRS4L1, TRPC5, DHRS4L2

Study: PMC5354678
